quorum sensing
Candida albicans SC5314, Gene Ontology annotations

The cell-cell signaling process in which single-celled organisms carry out coordinated responses by monitoring their own population density, and often also that of other microbes, by producing small, diffusible, signal molecules, detecting the concentration of these molecules, and triggering a signal transduction pathway when a certain threshold is reached. Quorum sensing can occur amongst microbial communities in the environment or within host organisms.

Identifier: GO:0009372
Synonyms: quorum sensing system
Parent terms: is a cell-cell signaling; is a detection of cell density
Aspect: biological process
Evidence codes: IDA direct assay; IMP mutant phenotype

Genes annotated directly (6):
- DEF1 (Def1p): acts upstream of or within, IMP PMID:27623739
- NRG1 (Nrg1p): acts upstream of or within, IMP PMID:18424510
- SFL1 (Sfl1p): acts upstream of or within, IMP PMID:21666074
- TUP1 (chromatin-silencing transcriptional regulator): acts upstream of or within, IMP PMID:18424510
- CZF1 (Zn(II)2Cys6 transcription factor CZRF1): acts upstream of or within, IMP PMID:23873867
- CYR1 (adenylate cyclase): acts upstream of or within, IDA PMID:21666074
